Organism: Mus musculus
Source: miEAA, miRTarBase mature

microRNAs (7):
- mmu-miR-185-5p
- mmu-miR-3473a
- mmu-miR-882
- mmu-miR-20a-5p
- mmu-miR-1943-5p
- mmu-miR-17-5p
- mmu-miR-31-5p

microRNA set: Fgf10
